Deubiquitinating enzyme 1 (USP1)
Therapeutic Target Database, literature-reported target

Gene: USP1
Synonyms: hUBP; Ubiquitin-specific-processing protease 1; Ubiquitin thioesterase 1; Ubiquitin carboxyl-terminal hydrolase 1
Class: Peptidase
EC number: EC 3.4.19.12
Function: Involved in PCNA-mediated translesion synthesis (TLS) by deubiquitinating monoubiquitinated PCNA. Has almost no deubiquitinating activity by itself and requires the interaction with WDR48 to have a high activity. Negative regulator of DNA damage repair which specifically deubiquitinates monoubiquitinated FANCD2.

Drugs by highest clinical status
Preclinical: ML323 (inhibitor)
